Compound: PD193753
Species: Homo sapiens
Database: Probes & Drugs

Targets (7):
- PRE2: inhibitor; covalent
- PSMB10 (proteasome 20S subunit beta 10): inhibitor; covalent; cellular pActivity 5.42
- PSMB2 (proteasome 20S subunit beta 2): cellular pActivity 7.46
- PSMB5 (proteasome 20S subunit beta 5): cellular pActivity 5.07
- PSMB7 (proteasome 20S subunit beta 7): inhibitor; covalent
- PSMB8 (proteasome 20S subunit beta 8): cellular pActivity 4.9
- PUP1: inhibitor; covalent
